unsaturated fatty acid biosynthetic process
Sus scrofa, Gene Ontology annotations

The chemical reactions and pathways resulting in the formation of an unsaturated fatty acid, any fatty acid containing one or more double bonds between carbon atoms.

Identifier: GO:0006636
Synonyms: unsaturated fatty acid anabolism; unsaturated fatty acid biosynthesis; unsaturated fatty acid formation; unsaturated fatty acid synthesis
Parent terms: is a fatty acid biosynthetic process; is a unsaturated fatty acid metabolic process
Child terms with annotated genes: prostanoid biosynthetic process (13); lipoxin A4 biosynthetic process (3); lipoxin B4 biosynthetic process (1)
Aspect: biological process
Evidence codes: IEA electronic annotation; ISS sequence or structural similarity

Genes annotated directly (1):
- SCD (stearoyl-CoA desaturase): involved in, ISS; IEA

Genes annotated directly: involved in, IEA (10):
ELOVL6, ELOVL4, ELOVL1, DECR2, FADS3, FADS2, ELOVL7, ELOVL3, ELOVL2, ELOVL5

Further genes annotated to more specific terms (16):
- CTHRC1 (collagen triple helix repeat containing 1)
- PTGIS (prostaglandin I2 synthase)
- ALOX15 (arachidonate 15-lipoxygenase)
- PTGS2 (prostaglandin-endoperoxide synthase 2)
- MIF (macrophage migration inhibitory factor)
- CD74 (CD74 molecule)
- ALOX15B (arachidonate 15-lipoxygenase type B)
- TBXAS1 (thromboxane A synthase 1)
- PTGES3 (prostaglandin E synthase 3)
- ALOX12 (arachidonate 12-lipoxygenase, 12S type)
- PTGDS (prostaglandin D2 synthase)
- PRXL2B (peroxiredoxin like 2B)
- PTGS1 (prostaglandin-endoperoxide synthase 1)
- BDKRB1 (bradykinin receptor B1)
- PNPLA8 (patatin like phospholipase domain containing 8)
- PTGES2 (prostaglandin E synthase 2)
